Organism: Homo sapiens
Source: ChEA3, GTEx co-expression library
Content: the 300 genes whose expression follows the factor's most closely across GTEx samples

Co-expressed genes (300):
TRMT9B, ZNF549, ZIK1, ZNF671, ZNF418, ZNF776, GOLGA8A, PAXIP1, KCNC3, ZNF154, QSOX2, ZNF547, ZNF544, ZNF606, ZNF132, MCM3AP-AS1, MTERF4, GLCCI1, RIC3, ZNF605, ZNF814, RPAP2, HECTD4, MATCAP1, MORN1,
NAA40, DDX56, ZNF419, AKT2, ZNF493, PPIP5K1, ZNF211, CCDC183-AS1, MAMDC4, ZNF793, ZNF772, ZNF337, ZNF382, C20orf204, TUBGCP6, PLEKHD1, MIR4453HG, ZNF175, ZNF182, ZNF780B, ZNF75A, ZNF585B, ZNF304, MTCL2, VN1R1,
WSCD2, XKR7, C10orf95-AS1, BRICD5, EME2, DDX31, SFI1, SART3, TMEM147-AS1, TMEM120B, TMC2, SNRNP70, TSC2, SYNE4, ZNF528, MTCL1, PNISR, ANKS6, USP49, KLHL3, CEP295, AFG3L1P, GRIN2C, CHD7, TARBP2,
TAS2R4, ILF3, CCDC175, ZNF334, MC1R, SYT14, ATN1, RAD51-AS1, CROCCP3, CLUHP3, STRC, SMARCAD1, CNPY1, LUC7L3, ZNF439, BARHL2, FAT2, NSD1, PKD1, CPAP, SYNE1, CARMIL3, DGCR8, KDM4C, ZIC4,
TMEM266, FOCAD, TRRAP, ZNF594, ZNF875, CELF1, ZBTB46, TLE2, ALS2, ZIC5, GRM4, GPATCH8, EN2, SHISA8, MIR124-1HG, FRMPD3, TNFRSF25, ZNF614, FGF17, MKRN7P, CACNA1A, CNTN6, ZNF248, CBLN1, CELSR3,
ZNF140, IQCC, ABLIM1, LINC02210, CRAMP1, C2CD5, PRKCZ-AS1, PRR35, VSX1, PPFIA4, SLC35F4, PAN2, NEUROD1, PKNOX1, PURB, ZNF37A, ZNF417, MAPKBP1, ZNF497, TMEM145, EPM2AIP1, TSC1, KCNK9, JRK, CAPN10-DT,
ZIC3, GABRA6, CBLN3, TPCN1, NDUFA6-DT, ZNF157, ZNF133, UNCX, KRABD5, CABIN1, STAG3L5P, MYT1, DDX17, TRIM67, PLA2G4B, LINC00665, CCNP, RBM4B, RMST, NISCH, MCF2L, USP45, WDR33, TLX3, VPS53,
POGZ, MMP24, AKAIN1, ZFP30, MAPK8IP3, LINC01508, ZIC2, SRCAP, ZNF702P, PCLO, DROSHA, RNF139-DT, GTF3C4, STXBP5L, STARD4-AS1, NCR3LG1, HINFP, ZNF862, CLK4, TUBGCP4, TIAM1, LINC00304, BARHL1, SRRM3, LCN8,
AP1G2, ZP2, MDGA1, RALGAPB, ZNF134, MROH1, C2orf15, UBA1, OSGEP, IFT140, CRTAM, ZIC1, ZNF512B, MPHOSPH9, TRIM52, TCERG1, INPP5J, REV1, GOLGA8B, PHC1, MRPS25, PISD, SHF, FAAP100, WDR6,
ZNF682, KCNC1, MADD, ZNF530, EML6, LRRC74BNL, ZNF253, USP48, DISP2, ACAP3, ZNF45, GGA2, VARS2, MARCHF9, PRANCR, CAMKK2, OTX2, ZNF550, SMPD4, ETV1, ARVCF, SMG1, PATJ, MTBP, SPIN3,
PLXNB2, FGF3, CAMK4, ZFYVE28, AASDH, PRRC2B, ZNF250, L3MBTL1, PTPN4, LINC02054, PHEX-AS1, CKMT1B, STAM-DT, DOP1A, NREP, PPP1R13B, CCDC57, ZNF461, ZSCAN30, LINC02010, SRRM4, PAX8, EP400, NCOA5, CHD8,
NCOA6, GACAT2, FAM153CP, STRCP1, ZNF112, PLEKHG5, EML5, NPTX1, PRPF38B, ULK3, MAPK8, ZNF567, PAXIP1-DT, ZNF221, ZNF607, ZNF90, ZNF737, KDM4B, DPH1, PAPOLG, TMEM63C, GABRD, TNRC6A, MUTYH, PCDHA8

Transcription factor: ZNF551 (zinc finger protein 551)
